Gene list: PMC9528985-supp Gr.276591.122 Supplemental Table S6.xlsx-Ehmt1 Up-Hgnc Symbol
Species: Homo sapiens
Database: Enrichr library Rummagene signatures
Study: PMC9528985
Set type: gene sets mined from supplementary tables of open-access papers
Resource: https://rummagene.com/

Labelled up (816):
A2M, ABCC8, ABCG1, ABL1, ABLIM3, ACVR1B, ADAM17, ADARB1, ADCY1, ADCY3, ADCY6, ADCYAP1, ADD2, ADGRF5, ADM, ADO, ADORA1, AGAP1, AGAP3, AKAP8, ALDH1B1, AMER3, ANGEL2, ANGPTL2, ANKRA2,
ANKRD10, ANKRD44, ANKRD45, ANKRD52, ANKS1A, AP1G2, AP1M1, APC2, AQP11, AQR, ARGLU1, ARHGAP23, ARHGAP29, ARHGAP33, ARHGAP39, ARL13B, ARL6IP1, ARL8A, ARMC2, ARMCX5-GPRASP2, ARPC4, ARPC5, ARPP19, ARRB1, ASPH,
ASPM, ATAD2, ATAD2B, ATAT1, ATL1, ATOSB, ATP11B, ATP2C1, ATP7B, ATP8A2, ATP8B2, ATP9B, ATXN1L, ATXN7L3B, AZIN1, B3GALT2, B4GALT5, BARD1, BAZ2A, BAZ2B, BCL11B, BCL2L1, BCL9, BFSP1, BHLHE22,
BICD2, BICDL1, BICRA, BIRC5, BMP6, BMS1, BNIP5, BRD2, BRINP3, BRWD1, BTBD9, BUB1B, BUB1B-PAK6, CACNB3, CACNG4, CADM1, CALM2, CAPN5, CARHSP1, CASC3, CASP2, CASR, CAST, CBARP, CBFB,
CBX2, CBX5, CC2D1B, CCDC184, CCDC82, CCDC85A, CCNA2, CCNB1, CCNB2, CCND1, CCNT1, CD24, CDC20, CDC42EP2, CDC7, CDCA2, CDCA3, CDCA8, CDH11, CDH2, CDH8, CDK19, CDKL5, CDKN1A, CDO1,
CDR2L, CDT1, CELF4, CELSR3, CEMIP2, CENATAC, CENPB, CENPU, CEP55, CERT1, CETN3, CFAP69, CGN, CHD3, CHD5, CHEK1, CHKB, CHP1, CHST10, CHST15, CHSY1, CKAP2L, CLCN6, CLK1, CMTM6,
CMTR1, CNOT9, CNPY1, CNTN2, CNTRL, COL11A2, COL15A1, COL28A1, COL4A2, CORO1C, CORO2A, CPSF4, CSNK1E, CSRNP3, CTNNB1, CXXC4, CYB561, CYB5A, CYTH3, DAAM1, DAB1, DBN1, DBNDD1, DCP1A, DCUN1D2,
DDI2, DDX17, DDX51, DEAF1, DENND6B, DGCR8, DGKQ, DHX33, DIPK2A, DIXDC1, DLGAP1, DLGAP5, DMRT2, DNAH2, DNAH5, DNAJB6, DNAJC27, DNAJC28, DNAJC6, DNER, DNMT1, DOCK9, DOT1L, DPYSL5, DRAM2,
DSTYK, DTL, DTX4, DUSP22, DUSP8, DYNC1I2, DYNC2I1, DYNLT1, DZIP1, EEA1, EFHD2, EFNB2, EHD4, EID1, ELAVL3, ELK1, ELK3, ELL2, EML1, EMSY, ENC1, ENOX1, ENTREP3, EPAS1, EPB41,
EPHA5, EPHB1, EPM2AIP1, EPN1, ERC1, ESRRG, ESYT3, ETNK2, EVL, EXO1, EZH1, FAAP100, FAM114A2, FAM117B, FAM133A, FAM133B, FAM184A, FAM193B, FAM76B, FAM89B, FAT4, FBF1, FBLIM1, FBN1, FBXO5,
FEN1, FEZF2, FGF13, FLNA, FLRT2, FMNL3, FNBP1L, FNIP2, FOXM1, FOXO1, FOXP2, FRMD4A, FTO, FUT9, FXYD6, FXYD6P3, G2E3, GAB1, GABBR2, GANAB, GAP43, GARNL3, GCDH, GDF9, GINS2,
GJA3, GK5, GNA13, GNAI3, GNAQ, GNG7, GPBP1L1, GPC2, GPD1L, GPR149, GPR176, GPR37, GPRASP1, GPRASP2, GRAMD4, GRIK3, GRK3, GTF3C2, H3C13, H3C14, H3C15, HADHB, HDAC7, HIF3A, HIP1R,
HIVEP1, HIVEP2, HPCAL1, HS3ST2, HS3ST5, HTR1A, IBTK, IGSF9, IL17RD, IL18BP, IMP4, INA, ING1, INPP4A, INPP5D, INSIG2, INTU, IQCE, IQGAP1, ISLR2, JAG2, JMJD7-PLA2G4B, JPT1, JUP, KANSL1,
KAT6A, KCNA5, KCNB1, KCNC1, KCNH1, KCNJ10, KCTD10, KDM1B, KDM2B, KIAA0408, KIAA0753, KIAA1191, KIF11, KIF18B, KIF1B, KIF21A, KIF26A, KLF13, KLHL21, KLHL3, KLHL36, KMT2C, KMT2E, KMT5B, KMT5C,
KNL1, KNOP1, KNSTRN, LASP1, LBH, LCA5, LDLR, LGR6, LIFR, LIMCH1, LIN28B, LIX1L, LMNB1, LMO3, LONRF1, LRATD1, LRIG2, LRP12, LRP8, LRRC32, LRRC56, LUC7L3, LYPD1, MACROH2A2, MAGEH1,
MAP3K4, MAP3K7, MAP6, MAPK7, MAPK8, MAPK8IP3, MAPRE1, MAPRE2, MAPT, MARCKSL1, MARVELD1, MAST4, MATCAP1, MCF2L, MCL1, MCM10, MCM5, MDGA1, ME1, MECP2, MEF2C, MELK, MESD, MEX3B, MFSD11,
MGAT4B, MIGA1, MINPP1, MKI67, MKNK2, MLF1, MLLT1, MME, MMGT1, MMP2, MMP24, MNT, MOB1A, MORC3, MPLKIP, MT-CO1, MT-CO2, MT-CYB, MT-ND4, MT-ND4L, MTCL1, MTCL2, MTMR12, MTSS1, MTURN,
MTUS1, MYH10, MYO9B, MYT1L, NAA40, NAP1L2, NCALD, NCAPD2, NCAPG2, NCAPH, NCOA2, NDC80, NDN, NEB, NEDD4L, NEGR1, NEO1, NES, NEURL1, NFATC3, NHSL3, NIN, NOTCH1, NOVA1, NPAT,
NPHP3, NPY1R, NR2C2, NREP, NRP1, NSMF, NSUN3, NSUN5, NSUN5P2, NT5C3A, NT5DC3, NTNG1, NUDT10, NUDT11, NUF2, NUP54, NUSAP1, NYNRIN, OBSCN, OLFM2, OLIG1, OSBPL8, PACC1, PAK6, PALM,
PANK2, PAPOLG, PARM1, PARP8, PAXIP1, PBK, PBX1, PCDH10, PCDH15, PCDH9, PCDHGA11, PCDHGA12, PCDHGA3, PCDHGA4, PCDHGA5, PCDHGA6, PCDHGA7, PCDHGB6, PCDHGC3, PCLAF, PCNA, PCNX4, PCP4, PCSK7, PDCL,
PDGFRA, PDIA3, PDP1, PDZD2, PEAK1, PEG10, PHACTR3, PHLDB1, PIGM, PIGT, PIK3R1, PIMREG, PIP4K2B, PIP5K1C, PJA1, PKD1, PKD2L2, PKNOX1, PLA2G4B, PLA2G4E, PLA2G5, PLAGL2, PLCXD3, PLEKHB2, PLXDC2,
PNLDC1, PNN, POC1B, POFUT1, POLD3, POLE, POLE3, POLQ, POU3F2, POU6F1, PPFIA4, PPFIBP1, PPIG, PPIP5K2, PPM1B, PPP2R1B, PRDM16, PRICKLE1, PRKACA, PRKAR2A, PRKCE, PRKX, PRKY, PRMT2, PROKR1,
PRP4K, PRR11, PRSS35, PRX, PSD, PSEN1, PSKH1, PTGER1, PTPN12, PXDN, QTRT2, RAB11B, RAB8B, RABL6, RAC1, RAD21, RAD51AP1, RAD54B, RADIL, RALGDS, RALGPS1, RALY, RAP2C, RAPGEF6, RARA,
RAVER1, RBBP6, RBM4B, RBM6, RBMX, RBPJ, RCAN2, RCAN3, RCOR1, REEP1, REEP3, REM2, RFC5, RFWD3, RFX3, RGMA, RGS2, RGS4, RHOB, RNF141, RNF150, RNF152, RNF169, RNF44, RPL5,
RPRD1B, RPRM, RPS6KA6, RREB1, RRM1, RRM2, RSPRY1, RSRC2, RSRP1, RTF1, RWDD4, RYK, SART3, SATB1, SBK1, SBNO2, SCAF8, SCAI, SCAMP2, SCD, SCMH1, SCN1A, SCN3A, SCN3B, SCUBE3,
SCYL2, SDC3, SEMA3C, SEMA4A, SEMA4F, SEMA6C, SEMA7A, SERINC5, SERPINI1, SERTAD4, SEZ6, SF3B3, SGMS2, SGO1, SGO2, SGSM1, SH2D3C, SHISAL1, SHROOM4, SKA3, SKP2, SLC25A18, SLC29A4, SLC31A2, SLC38A7,
SLC40A1, SLC6A6, SLF2, SLFN11, SLFN13, SLITRK3, SLX4, SMARCD1, SMARCD3, SMC1A, SMC4, SMG1, SMPD3, SNAP29, SNX16, SOCS5, SOCS7, SOX10, SOX12, SOX5, SP4, SPATA33, SPECC1L, SPEG, SPIN1,
SPOP, SPPL2A, SPSB1, SPTBN2, SREK1IP1, SSTR1, ST13, ST13P4, ST13P5, ST3GAL5, ST6GAL2, ST6GALNAC5, ST6GALNAC6, STARD9, STAT2, STIM1, STK24, STK35, STMN1, STT3A, SUGP2, SYAP1, SYBU, SYNGR3, SYT1,
TAF7, TAOK2, TAOK3, TAX1BP3, TBC1D14, TBC1D16, TBC1D20, TBC1D24, TBC1D25, TBC1D8, TCAF1, TCHH, TEDC1, TICRR, TIMELESS, TIRAP, TK1, TLCD3A, TLE3, TLN1, TMC7, TMCC1, TMEFF2, TMEM132D, TMEM184B,
TMEM230, TMEM98, TMF1, TMTC2, TNRC6C, TOGARAM2, TOP2A, TPTEP2-CSNK1E, TPX2, TRAK2, TRIB2, TRIM32, TRIO, TRPM3, TRPV1, TSPAN14, TSPOAP1, TTC28, TTF1, TTL, TUBA1A, TUBB, TUBB2B, TUBB3, TUBB4A,
TUSC3, TXLNA, UBE2C, UBE2D1, UBE2E3, UHMK1, UHRF1, ULK1, ULK2, USP35, USP49, VASH2, VAT1, VGLL4, VIM, VKORC1L1, VMAC, VPS4B, VPS72, WBP1L, WDR6, WDR82, WDR90, WNT7B, WT1,
XPO1, XPR1, XRCC2, XYLT1, YBX2, YEATS2, YEATS4, YWHAG, ZBED4, ZBTB5, ZBTB6, ZC3HAV1L, ZCCHC12, ZCCHC18, ZCCHC3, ZDHHC7, ZFHX2, ZFHX4, ZFP36L2, ZFP41, ZFP57, ZFP90, ZFTA, ZMYM4, ZNF275,
ZNF280B, ZNF281, ZNF287, ZNF334, ZNF436, ZNF518B, ZNF521, ZNF646, ZNF664, ZNF7, ZNF703, ZNF704, ZNF771, ZNF804A, ZNF878, ZSWIM4
